Organism: Caenorhabditis elegans
Source: Gene Ontology annotations
Aspect: biological process
Evidence codes: IBA biological aspect of ancestor; IC inferred by curator; IEA electronic annotation; IGI genetic interaction

Genes annotated directly (6):
- mab-20 (Semaphorin-2A): involved in, IC PMID:17507686; IBA
- fln-1 (Calponin-homology (CH) domain-containing protein;FiLamiN (actin binding protein) homolog): involved in, IGI with plx-2 PMID:25358863
- smp-1 (Sema domain-containing protein;Semaphorin-1A): involved in, IBA
- plx-2 (Plexin-2): involved in, IC PMID:17507686; IEA; IBA
- plx-1 (Sema domain-containing protein): involved in, IEA; IBA
- smp-2 (Sema domain-containing protein): involved in, IBA

GO term: semaphorin-plexin signaling pathway
The series of molecular signals generated as a consequence of a semaphorin receptor (composed of a plexin and a neurophilin) binding to a semaphorin ligand.
Identifier: GO:0071526
Synonyms: semaphorin-plexin signalling pathway
Parent terms: is a cell surface receptor signaling pathway
